negative regulation of cytoplasmic stress granule assembly
Xenopus laevis, Gene Ontology annotations

Any process that stops or decreases the rate, frequency or extent of cytoplasmic stress granule assembly, the aggregation, arrangement and bonding together of proteins and RNA molecules to form a cytoplasmic stress granule.

Identifier: GO:0062030
Parent terms: is a regulation of cytoplasmic stress granule assembly; is a negative regulation of organelle assembly
Regulates: negatively regulates cytoplasmic stress granule assembly
Aspect: biological process
Evidence codes: ISS sequence or structural similarity

Genes annotated directly (2):
- usp10.S (ubiquitin specific peptidase 10 S homeolog): acts upstream of or within, ISS
- usp10.L (ubiquitin specific peptidase 10 L homeolog): acts upstream of or within, ISS
